Gene list: rna splicing
Species: Homo sapiens
Database: Harmonizome dataset GO Biological Process Annotations 2015
Description: The process of removing sections of the primary RNA transcript to remove sequences not present in the mature form of the RNA and joining the remaining sections to form the mature form of the RNA. (Gene Ontology, GO_0008380)
Link: http://amigo.geneontology.org/amigo/term/GO:0008380
Set type: biological process

Genes (307):
ACIN1 AFF2 AKAP17A ALYREF AQR ARL6IP4 BCAS2 BRDT BUD13 BUD31 C1QBP CACTIN CASC3 CCAR1 CCAR2 CD2BP2 CDC40 CDC5L CDK12 CDK13 CELF3 CELF4 CIRSR CLASRP CLP1
CPSF1 CPSF2 CPSF3 CPSF7 CRNKL1 CSTF1 CSTF2 CSTF3 CTNNBL1 CWC15 CWC22 CWC27 DBR1 DCPS DDX1 DDX23 DDX39A DDX39B DDX41 DDX46 DDX47 DDX5 DHX15 DHX16 DHX32
DHX35 DHX38 DHX8 DHX9 DNAJC8 DQX1 EFTUD2 EIF4A3 ERN1 ESRP1 ESRP2 ESS2 FRG1 FUS GEMIN2 GEMIN5 GEMIN6 GEMIN7 GPATCH1 GTF2F1 GTF2F2 HNRNPA0 HNRNPA1 HNRNPA1L2 HNRNPA2B1
HNRNPA3 HNRNPC HNRNPD HNRNPF HNRNPH1 HNRNPH2 HNRNPH3 HNRNPK HNRNPL HNRNPM HNRNPR HNRNPU HNRNPUL1 HSPA8 IVNS1ABP IWS1 JMJD6 KHSRP LGALS3 LSM1 LSM10 LSM2 LSM3 LSM4 LSM5
LSM6 LSM7 LSM8 LUC7L3 MAGOH MAGOHB MBNL1 MBNL2 MBNL3 MPHOSPH10 MTREX NCBP1 NCBP2 NOL3 NONO NOVA1 NSRP1 NUDT21 PABPC1 PABPN1 PAPOLA PAPOLB PCBP1 PCBP2 PCF11
PDCD7 PHF5A PLRG1 PNN POLR2A POLR2B POLR2C POLR2D POLR2E POLR2F POLR2G POLR2H POLR2I POLR2J POLR2K POLR2L PPARGC1A PPIE PPIG PPIH PPIL1 PPIL3 PPP1R8 PPP1R9B PPP2CA
PPP2R1A PPP4R2 PPWD1 PQBP1 PRP4K PRPF18 PRPF19 PRPF3 PRPF31 PRPF38A PRPF38B PRPF39 PRPF4 PRPF40A PRPF40B PRPF6 PRPF8 PTBP1 PTBP3 PUF60 QKI RALY RBFOX1 RBFOX2 RBFOX3
RBM10 RBM11 RBM15B RBM17 RBM20 RBM22 RBM25 RBM28 RBM38 RBM39 RBM4 RBM4B RBM5 RBM8A RBMX RBMY1A1 RBMY1B RBMY1D RBMY1E RNPC3 RNPS1 RP9 RRAGC RSRC1 RTCB
RTRAF SAP18 SART1 SART3 SCAF1 SCAF11 SCAF8 SF1 SF3A1 SF3A2 SF3A3 SF3B1 SF3B2 SF3B3 SF3B4 SF3B5 SF3B6 SFPQ SLU7 SMC1A SMNDC1 SNRNP200 SNRNP25 SNRNP27 SNRNP35
SNRNP40 SNRNP48 SNRNP70 SNRPA SNRPA1 SNRPB SNRPB2 SNRPC SNRPD1 SNRPD2 SNRPD3 SNRPE SNRPF SNRPG SNRPN SNU13 SNW1 SON SREK1 SREK1IP1 SRPK1 SRPK2 SRRM1 SRRM2 SRRM4
SRSF1 SRSF10 SRSF11 SRSF2 SRSF3 SRSF4 SRSF5 SRSF6 SRSF7 SRSF8 SRSF9 SUGP1 SUGP2 SUPT6H SYF2 SYNCRIP TARDBP TFIP11 THOC1 THOC2 THOC3 THOC5 THOC6 THOC7 THRAP3
TRA2A TRA2B TRPT1 TSEN15 TSEN2 TSEN54 TSLIG1 TTF2 TXNL4A U2AF1L4 U2AF2 UBL5 UPF3B USB1 USP39 USP49 VIRMA WBP11 WBP4 WDR83 WT1 WTAP XAB2 YBX1 ZCCHC8
ZCRB1 ZMAT5 ZNF326 ZNF638 ZPR1 ZRANB2 ZRSR2
